NEK7 (NIMA related kinase 7)
Homo sapiens, KEA3, prePPI library

Content: binding partners predicted by PrePPI

Interacting proteins (300):
MAPK1, SUMO2, COQ8A, MAP3K3, PLK1, CDC27, CILK1, PTPN11, LYPLA1, CDK5, CNPPD1, CTNNB1, MRE11, GRK7, PDPK2P, ACVR1C, DYRK1A, TLK1, PSKH2, SRSF1, AURKA, MTOR, YWHAE, CDK9, ARRB2,
MAP3K2, MAPK9, CCNB1, RBBP4, CUL5, MAPK12, DAPK2, YWHAH, NEK7, KIDINS220, MAP1LC3A, PRKCB, CAB39, HIPK1, MAP3K21, CDK2, APP, SRPK1, ACAP2, PRKCD, PHF20L1, NEK8, EPHA10, MYLK, PIM1,
GRK4, NEK10, PRKCG, RYK, PRKACB, ABL2, CAMK1D, CSNK1G1, SCYL2, PRKY, ABI1, NEK1, LATS2, RAD23B, SPTBN1, KIF3A, HSP90AB1, CDKL2, PDIK1L, YWHAG, MAPKAPK2, EIF5, NEK11, CLK1, CCNG2,
PTEN, MAPK6, SRC, YWHAQ, LYN, TGFBR1, TAOK1, VCP, BCR, SIRT1, CHUK, NEDD1, HSPA8, MAP3K20, CCND3, ANKIB1, LIMK1, YWHAB, RPS6KA1, HIPK3, PRKACA, PPP1R12A, BMPR1A, CDK6, PRKX,
TFG, TOR1AIP1, GSK3B, EXOC1, SLC25A24, SUMO1, CCND1, STK25, ERN2, PRKCE, DCLK2, KIF3C, SCYL3, MAPRE1, ULK1, RPS6KA5, CDKL4, STK17A, NRBP2, CHEK1, SMURF2, GNAI3, NFKB1, NEK5, PRKAA1,
WDR11, DCLK1, STK3, MARK3, JAK2, RAB5A, DIPK2A, ANKMY2, PPP1CB, SNX6, ANKRD50, STK26, MAPK3, RIPK1, MMS19, SRPK2, HSP90AA1, GRK2, SMAD4, OXSR1, PLK2, CSNK1A1, STK38L, SLK, MAP2K1,
IRS2, CAPRIN1, MLKL, PRKAR1A, EGFR, EIF2AK4, CCNA2, MAPK14, MAP4K5, MINK1, ILK, IBTK, AKT1, PRKCA, GRK5, RPS6KB1, RPL10, COPB1, PDPK1, EIF2S1, EIF2AK2, NEK2, ROCK1, CSNK1D, TBK1,
PKN3, STK38, RPS6KA3, SYK, CSNK2A1, PRKD1, CDK7, HACE1, STK17B, HSPA4, STK4, PRKD3, PPP2R5C, CANX, CDK1, KIF5B, DIPK1A, GRB2, DENND1B, HDAC1, IRAK4, MAP3K7, PIM3, PRKG1, NEK9,
MAP2K4, FGFR2, TAB2, PPP1CC, LIMK2, NUAK1, MSN, PRKAB1, ATM, PAK2, RIPK2, FN1, DDR2, ATP1B1, SGK3, CDC73, MAPK4, NEK4, FYN, PXK, SGK1, NIM1K, MAP4K3, IKBKB, CDK8,
MAP1LC3B, PTK2, DNAJA2, CDK13, UHMK1, ITK, RIOK3, PRRX1, SNRK, PAK1, CSNK1E, CDK19, RB1, MAP3K5, UBE2D1, YES1, TNF, MAPK8, TRIB3, MAP3K8, ULK2, IGF1R, SMURF1, JAK1, CDK17,
TLK2, CCNY, MAP3K1, BRAF, RPS6KC1, GNB1, AAK1, MARK2, MARK4, HECTD1, PRKAR2A, PTPN12, NEK6, NEDD4, IRS1, BMPR2, TRAF6, NEK3, ROCK2, RPS6KB2, B2M, SEPTIN7, PKN1, IRAK1, PPP1R2,
ACVR1, CORO1C, MAST4, MAPK11, MAP3K4, MAK, TGFBR2, CAMK2D, ANKRD13C, EP300, CUL3, PRKCQ, PKN2, CSNK1G3, ELP1, PRKCI, CCNT1, MAPKAPK5, PIK3CA, RAF1, CSNK2A2, HSPA5, PSKH1, PRP4K, CTR9
